gastrointestinal lymphoma
Danio rerio, Alliance of Genome Resources disease annotations

Identifier: DOID:903
Parent terms: is a lymphoma; is a gastrointestinal system cancer
Evidence codes: IEA electronic annotation

Associated genes (1):
- kmt2d (lysine methyltransferase 2D): marker via orthology, IEA based on KMT2D (Hsa)
